Organism: Caenorhabditis elegans
Source: WormBase phenotype annotations

Genes whose perturbation gives this phenotype (21):
- ify-1 (Securin-like protein): (RNAi) WBPaper00005604
- dnc-2 (putative dynactin subunit 2): (RNAi) WBPaper00003225
- ran-3 (Regulator of chromosome condensation): (RNAi) WBPaper00005637
- dhc-1 (Dynein heavy chain, cytoplasmic): (RNAi) WBPaper00004901
- emb-8 (NADPH--cytochrome P450 reductase): (RNAi) WBPaper00024324
- lin-5 (Spindle apparatus protein lin-5): (RNAi) WBPaper00005878
- gpr-2 (G-protein regulator 2): (RNAi) WBPaper00005878
- cpg-2 (Chondroitin proteoglycan-2): (RNAi) WBPaper00028588
- klp-18 (Kinesin motor domain-containing protein): (RNAi) WBPaper00006197
- dli-1 (Dynein light intermediate chain): (RNAi) WBPaper00004901
- dnc-1 (Dynactin subunit 1;Dynein associated protein domain-containing protein): (RNAi) WBPaper00003225
- ran-1 (GTP-binding nuclear protein ran-1): (RNAi) WBPaper00005637
- gpr-1 (G-protein regulator 1): (RNAi) WBPaper00005878
- chs-1 (Chitin synthase chs-1): (RNAi) WBPaper00028588
- gna-2 (glucosamine-phosphate N-acetyltransferase): (allele) WBPaper00028588
- such-1 (Suppressor of spindle checkpoint defect 1): (allele) WBPaper00037650
- imb-1 (Importin N-terminal domain-containing protein): (RNAi) WBPaper00005637
- cpg-1 (Chondroitin proteoglycan 1): (RNAi) WBPaper00028588
- npp-9 (Nuclear Pore complex Protein): (RNAi) WBPaper00005637
- ran-2 (Ran GTPase-activating protein 2): (RNAi) WBPaper00005637
- npp-8 (Nucleoporin Nup133/Nup155-like C-terminal domain-containing protein;Nucleoporin Nup133/Nup155-like N-terminal domain-containing protein;Nucleoporin_N domain-containing protein): (RNAi) WBPaper00026834

Further genes annotated to more specific terms (146):
mel-28, dad-1, R06C1.15, cin-4, ima-2, aspm-1, mix-1, rpa-1, csg-4, sart-3, mtr-4, spd-2, cul-3, tbg-1, gpb-1, pnm-3, goa-1, lis-1, air-2, ruvb-1, cul-2, puf-3, K07C11.11, pnm-2, gpc-2,
mbk-2, tba-4, dmo-2, gpa-16, pfd-5, xpo-2, T04A8.7, par-5, icp-1, npl-4.2, knl-3, zyg-9, klp-16, pola-1, emb-30, nup-1, nxt-1, tba-1, dyci-1, ostd-1, pole-3, pnm-4, ben-1, cyb-2.1, nud-1,
mesp-1, rnr-1, cks-1, unc-83, rbx-1, tba-2, tac-1, dlc-1, gex-3, elb-1, F33D11.10, attf-2, nup-2, rot-1, csg-7, mei-2, csg-8, tbb-1, dmo-5, air-1, ruvb-2, faf-1, mei-1, ran-4, arp-1,
cyb-1, aos-1, npl-4.1, elc-1, ubc-12, lmn-1, dyrb-1, pfd-2, baf-1, K06A5.2, let-754, fars-1, pnm-5, rga-3, unc-37, pnm-6, zyg-11, unc-45, rsa-1, cye-1, cdk-1, cdc-25.1, wve-1, dnc-4, emb-27,
csg-2, bir-1, pid-3, npp-11, cmd-1, top-2, T10B5.3, cpsf-2, csg-6, npp-6, smc-4, cpsf-4, T16G12.1, syf-1, anc-1, emb-34, ZK688.9, csg-1, memi-3, mlc-4, ZK1127.5, txdc-9, sds-22, cap-2, vrk-1,
pll-1, dnc-5, dmo-6, let-99, rnr-2, gtf-2H3, knl-2, sep-1, ptr-2, Y19D2B.1, tbb-2, klp-15, spd-5, pfd-3, wdr-20, npp-7, atad-3, ndc-80, cyk-4, cyb-2.2, unc-84

Phenotype: pronucleus centrosomes defective early emb
Pronucleus is abnormal in the inviable embryo.
Identifier: WBPhenotype:0001151
Parent terms: is a pronuclear nuclear appearance defective early emb
Child terms with annotated genes: pronuclear envelope defective early emb (9); pronuclear migration defective early emb (100); pronuclear breakdown defective early emb (8); pronuclear morphology defective early emb (41); pronuclear number defective early emb (53)
